rRNA metabolic process (GO:0016072)
Caenorhabditis elegans, WormEnrichr library GO Biological Process GeneRIF Predicted zscore

Set type: genes predicted for the term from their co-expression with genes already linked to it

Genes (200):
aap-1, abi-1, acs-4, ain-1, alg-5, algn-12, algn-8, ama-1, ani-1, apc-17, atf-7, atz-1, B0238.9, bop-1, brc-1, brf-1, C06E1.9, C09D4.4, C16C8.12, C26E6.12, C27D8.4, C32D5.10, C33A11.2, C47B2.2, C50B6.3,
C50F2.2, capg-1, car-1, cash-1, cbpl-1, cdk-12, cdl-1, ced-10, ced-4, ced-5, ced-9, cey-4, chk-1, clk-2, cnt-2, cul-2, cyk-1, cyk-4, D1007.10, D1044.6, D2096.12, daz-1, ddl-2, ddx-15, dnc-1,
dnc-4, dog-1, dph-2, dpy-26, dpy-27, egl-27, ekl-4, emb-30, epc-1, epn-1, F01G4.4, F25H2.12, F30A10.9, F38A5.2, F41H10.3, F53C11.5, F58G1.2, F59A3.2, garr-1, gla-3, gldr-2, glp-1, hcp-4, him-1, his-24,
hrpa-1, hrpl-1, hrpu-1, icp-1, imb-3, ing-3, ints-2, inx-2, jmjd-2, K04B12.2, K10C3.4, klp-19, knl-2, lat-1, lem-4, let-526, lin-45, lin-54, lsy-12, lsy-22, M01E11.1, M01F1.8, M04F3.5, mask-1, mcd-1,
mdt-10, meg-2, mes-4, mtcu-2, nap-1, nefr-1, nfx-1, nmt-1, nol-58, nono-1, nos-3, npp-3, npp-7, nra-3, nrd-1, nrde-1, ntl-9, nucl-1, num-1, nurf-1, oxi-1, paxt-1, pbrm-1, pfs-2, picd-1,
pig-1, pigt-1, pis-1, pno-1, pola-1, pot-1, pqn-59, pygo-1, R02F2.7, rbm-12, rbm-26, rha-1, riok-2, rmh-1, rsa-2, sam-4, samp-1, scc-1, scc-3, sel-11, sel-5, set-14, set-9, sgo-1, smc-4,
smc-5, smc-6, snpc-1.4, snpc-4, snr-1, snrp-200, spd-1, spdl-1, spk-1, spr-5, ssb-1, sur-2, swsn-1, sys-1, T11G6.5, taf-2, tam-1, tbc-20, tebp-1, tpxl-1, trmt-6, ttc-17, unc-84, usp-48, vbh-1,
vep-1, wdr-5.3, wee-1.3, wnk-1, xnd-1, xpf-1, xpo-1, Y17G7B.18, Y32B12B.2, Y34D9A.7, Y39G8B.2, Y46E12BL.2, Y48G1C.12, Y49F6C.2, Y4C6B.1, Y53F4B.9, Y61A9LA.10, Y69A2AR.28, Y71F9AL.8, Y73B3A.1, Y79H2A.3, zer-1, znf-236, ztf-13, ztf-8
